Organism: Macaca mulatta
Source: Gene Ontology annotations
Aspect: biological process
Evidence codes: IBA biological aspect of ancestor; IEA electronic annotation; ISS sequence or structural similarity

Genes annotated directly (5):
- ABCG1 (ATP binding cassette subfamily G member 1): involved in, IEA; IBA
- ABCG8 (ATP binding cassette subfamily G member 8): involved in, IEA; IBA
- APOA5 (apolipoprotein A5): involved in, IBA
- APOE (apolipoprotein E): involved in, IBA; IEA; ISS
- SCARB1 (scavenger receptor class B member 1): involved in, IEA; IBA

Genes annotated directly: involved in, IBA; IEA (9):
- ABCA7 (ATP binding cassette subfamily A member 7)
- ABCG4 (ATP binding cassette subfamily G member 4)
- ABCG5 (ATP binding cassette subfamily G member 5)
- APOA1 (apolipoprotein A1)
- APOA4 (apolipoprotein A4)
- APOM (apolipoprotein M)
- NPC2
- SOAT1 (sterol O-acyltransferase 1)
- SOAT2 (sterol O-acyltransferase 2)

Genes annotated directly: involved in, IEA (6):
ABCA1, ABCA5, APOA2, APOC1, NPC1, TSKU

GO term: cholesterol efflux
The directed movement of cholesterol, cholest-5-en-3-beta-ol, out of a cell or organelle.
Identifier: GO:0033344
Synonyms: cholesterol export
Parent terms: is a cholesterol transport
